Relations of Homo sapiens CT55 in curated interaction databases, through Pathway Commons

CT55 interacts with AIRIM (IntAct/BioGRID) [PMID 32296183]; BFSP2 (IntAct/BioGRID) [PMID 32296183]; BLTP3B (IntAct/BioGRID) [PMID 26186194, 28514442, 33961781]; BRCA2 (BioGRID) [PMID 18307534]; C2CD6 (IntAct/BioGRID) [PMID 32296183]; CABP5 (IntAct/BioGRID) [PMID 32296183]; CNOT1 (BioGRID) [PMID 26186194]; CNOT10 (IntAct/BioGRID) [PMID 26186194, 28514442, 33961781]; CNOT11 (IntAct/BioGRID) [PMID 26186194, 28514442, 33961781]; CNOT8 (BioGRID) [PMID 26186194]; CNOT9 (BioGRID) [PMID 26186194]; CPNE2 (IntAct/BioGRID) [PMID 32296183]; DES (IntAct/BioGRID) [PMID 32296183]; DPH6 (BioGRID) [PMID 33961781]; EXOC7 (IntAct/BioGRID) [PMID 32296183]; FAAP20 (IntAct/BioGRID) [PMID 32296183]; GFAP (IntAct/BioGRID) [PMID 32296183]; GPRASP3 (IntAct/BioGRID) [PMID 32296183]; HSPB1 (IntAct) [PMID 25277244]; KIAA0753 (IntAct/BioGRID) [PMID 25416956]; KLC3 (IntAct/BioGRID) [PMID 32296183]; KLHL42 (IntAct/BioGRID) [PMID 32296183]; KYNU (IntAct/BioGRID) [PMID 32296183]; LRBA (IntAct/BioGRID) [PMID 26186194, 28514442, 33961781]; LYPLAL1 (IntAct/BioGRID) [PMID 32296183].
CT55 interacts with MBD3 (IntAct/BioGRID) [PMID 32296183]; MEMO1 (IntAct/BioGRID) [PMID 32296183]; MEOX2 (BioGRID) [PMID 32296183]; MRRF (IntAct/BioGRID) [PMID 28514442, 33961781]; NOPCHAP1 (IntAct/BioGRID) [PMID 26186194, 28514442, 33961781]; P4HA3 (IntAct/BioGRID) [PMID 32296183]; PARP2 (IntAct) [PMID 21812934]; PAX7 (IntAct/BioGRID) [PMID 32296183]; PIH1D2 (IntAct/BioGRID) [PMID 32296183]; PRPH (IntAct/BioGRID) [PMID 32296183]; RPTOR (IntAct/BioGRID) [PMID 28514442]; SAMD11 (IntAct/BioGRID) [PMID 32296183]; SHC3 (IntAct/BioGRID) [PMID 32296183]; SNF8 (IntAct/BioGRID) [PMID 32296183]; SPG21 (IntAct/BioGRID) [PMID 32296183]; SYNM (IntAct/BioGRID) [PMID 26186194, 28514442, 33961781]; TFIP11 (IntAct/BioGRID) [PMID 32296183]; TLE5 (IntAct/BioGRID) [PMID 32296183]; TXLNB (IntAct/BioGRID) [PMID 25416956, 31515488]; USP33 (BioGRID) [PMID 33961781]; USP4 (IntAct/BioGRID) [PMID 26186194, 28514442, 33961781]; VIM (IntAct/BioGRID) [PMID 32296183]; VPS16 (IntAct/BioGRID) [PMID 26186194, 28514442, 33961781]; VPS18 (IntAct/BioGRID) [PMID 26186194, 28514442, 33961781]; VPS33A (BioGRID) [PMID 26186194, 33961781].
CT55 interacts with VPS41 (IntAct/BioGRID) [PMID 26186194, 28514442, 33961781]; ZNF177 (IntAct/BioGRID) [PMID 32296183].